OVOL2 (ovo like zinc finger 2)
Homo sapiens, ChEA3 tissue library, skin

Content: genes co-expressed with the factor in samples of this tissue

Co-expressed genes (300):
KDF1, CBLC, GJB3, SPINT2, S100A14, GNA15, RASSF7, SERPINF2, SPINT1, CNKSR1, MDFI, PRKCZ, PRRG2, ELMO3, SACK1H, ARHGEF16, SLC38A5, TNS4, INAVA, RHOD, C19orf33, RPS6KA1, PAK6, GPR87, FBXO2,
PROSER2, PKP3, SOX15, RIPK4, MST1R, TMEM61, NHSL3, MISP, TMEM238, PLEK2, EFNB1, ARHGEF5, GJB5, SEMA3F, LPAR5, TMEM102, PLCH2, F11R, PPP1R13L, KRTCAP3, BAK1, SDC1, CTB-60B18.23, GRB7, CCNO,
SP6, ARRDC1, LIMK2, TSTD1, S100A16, LAD1, PORCN, STXBP2, ESRP2, SERINC2, ETS2, MAPKAPK3, IRX4, MAOA, DDIT4, MFSD2A, ADAM15, TGM4, LSR, MAPK13, FXYD3, ADGRF4, REEP4, PTK6, PTK2B,
PACSIN3, TRIB3, SFN, ITGB4, EPS8L2, BAIAP2L1, HSD17B8, B3GNT3, DDR1, S100A2, MICALL1, CDS1, ARL4D, HOXC13, CLMB, IRF6, TMEM40, DEF6, WNT7A, OCIAD2, IL20RB, FAAH, EFNA1, IFNLR1, ANXA8,
ZNF185, CRB3, MKNK2, CARD10, INPP5D, IL18, CORO2A, ADRB2, RTN4R, ITPKC, COL17A1, ESRP1, COL4A6, PITPNM3, CD1D, TMEM265, DOK7, PIP4K2C, AP1M2, KRT5, ST14, CITED4, VAMP8, AJUBA, TMEM141,
CLTB, DLL1, VSTM2L, CDH1, SSH3, PER1, JMJD7, MYC, ESRRA, RNF126, CDH3, MYCL, B4GALNT3, TUBA4A, YDJC, EVPLL, TNFRSF10A, TMEM125, CD164L2, CELSR1, BCR, SH3BP1, TACSTD2, GJB4, LLGL2,
ITPR3, SH3TC1, LAMA5, ZNF219, S1PR5, PWWP2B, AC007325.2, ENTPD2, CDCP1, JUP, CDC50B, CRYBG2, SACK1G, HES2, ALS2CL, EPHA2, DUSP7, SLC2A9, TENT5B, BCL2L1, TRIM35, CRYBB3, PLXNA2, UGT1A6, PARD6G,
NAPRT, PLEKHG3, MICAL2, NPM3, AMN, ANXA3, NHERF1, EPHB4, FGF11, ZBED2, CAMSAP3, EPB41L4B, TMBIM1, CTDSPL, EI24, BNC1, JAG2, SDF2L1, ARTN, P2RY2, RP11-757F18.3, GALNT3, UBAP1, TBC1D2, MVK,
ANXA8L1, ARHGAP40, MROH6, ARHGEF4, ETNK2, ADIPOR1, CYB561, TTLL12, SACK1F, TNFRSF6B, LAMB3, RTKN, BAIAP2, ATG4D, CKMT1A, C22orf23, SLC31A2, TNFSF9, DTNB, CLDN1, KRT17, NOTCH1, KCNK1, CYP27B1, PRSS8,
JAG1, ZNF385A, SERPINB5, KLC3, PRICKLE3, TBC1D22B, DQX1, CMTM8, NTF4, ZNF524, TJP2, GALNT18, RBCK1, C1orf116, AHCY, EPN3, LYLDT1, PKP2, MAP7, CDCA4, ZMYND19, CAPN1, DVL1, WNT7B, ARHGAP27,
POLR1D, AREG, SEMA4B, SLC25A39, CH507-42P11.8, NECTIN1, CKMT1B, YBX3, ADORA2B, RNF19B, PTPRF, KIAA1671, KLF5, CTB-60B18.22, BIK, CHMP4C, PPP1R14B, HRAS, EVPL, RPS6KA4, BLCAP, ITGA3, STARD10, LMTK3, PRSS21,
SLC2A1, DUSP5, CGB7, USP43, TOP6BL, TGFA, FGFBP1, RLN2, CERS6, F12, LMNTD2, KHNYN, ARHGEF34P, SYTL1, AC093162.5, CTB-31N19.2, PPDPF, DMTN, DTX2, TNK1, TSPAN1, IL36R, CES2, GALE, SH2D5
